speech disorder
Xenopus laevis, Alliance of Genome Resources disease annotations

A communication disorder that involves difficulty with the act of speech production.

Identifier: DOID:92
Synonyms: aprosodia; Aprosodic Speech; cluttering; dysglossia; dyslalia; rhinolalia
Parent terms: is a communication disorder
Child terms with annotated genes: AGAT deficiency (2); neurodevelopmental disorder with microcephaly, absent speech, and hypotonia (2); neurodevelopmental disorder with hypotonia, stereotypic hand movements, and impaired language (2); neurodevelopmental disorder with speech impairment and dysmorphic facies (2); Popov-Chang syndrome (2); neurodevelopmental disorder with growth impairment, quadriparesis, and poor or absent speech (2); progressive ataxia absent speech neurodevelopmental disorder with poor growth and dysmorphic facies (2); Vissers-Bodmer syndrome (2); speech-language disorder-1 (2); articulation disorder (7); mutism (2)
Evidence codes: IEA electronic annotation

Associated genes (11):
- tnrc6b.S (trinucleotide repeat containing 6B S homeolog): implicated via orthology, IEA based on TNRC6B (Hsa)
- znf142.L (zinc finger protein 142 L homeolog): implicated via orthology, IEA based on ZNF142 (Hsa)
- thumpd1.S (THUMP domain containing 1 S homeolog): implicated via orthology, IEA based on THUMPD1 (Hsa)
- ntng2.L (netrin G2 L homeolog): implicated via orthology, IEA based on NTNG2 (Hsa)
- madd.S (MAP-kinase activating death domain S homeolog): implicated via orthology, IEA based on MADD (Hsa)
- thumpd1.L (THUMP domain containing 1 L homeolog): implicated via orthology, IEA based on THUMPD1 (Hsa)
- gnai1.L (guanine nucleotide binding protein (G protein), alpha inhibiting activity polypeptide 1 L homeolog): implicated via orthology, IEA based on GNAI1 (Hsa)
- madd.L (MAP-kinase activating death domain L homeolog): implicated via orthology, IEA based on MADD (Hsa)
- gnai1.S (guanine nucleotide binding protein (G protein), alpha inhibiting activity polypeptide 1 S homeolog): implicated via orthology, IEA based on GNAI1 (Hsa)
- tnrc6b.L (trinucleotide repeat containing 6B L homeolog): implicated via orthology, IEA based on TNRC6B (Hsa)
- ntng2.S (netrin G2 S homeolog): implicated via orthology, IEA based on NTNG2 (Hsa)

Further genes annotated to more specific terms (23):
ap4e1.S, cnot1.L, cnot1.S, cntnap2.L, cntnap2.S, f5.L, flvcr1.L, flvcr1.S, foxp2.L, foxp2.S, gatm.L, gatm.S, inpp4a.L, inpp4a.S, mef2c.L, mef2c.S, polg.L, sel1l.L, sel1l.S, setd1a.L, setd1a.S, ywhaz.L, ywhaz.S
